# G14260UH

Organism: Homo sapiens
Source: Enrichr library GlyGen Glycosylated Proteins 2022
Set type: proteins carrying a glycan
Resource: https://www.glygen.org/

Genes (82):
- ADAM15 (ADAM metallopeptidase domain 15)
- ADAM17 (ADAM metallopeptidase domain 17)
- ADGRL2 (adhesion G protein-coupled receptor L2)
- ALCAM (activated leukocyte cell adhesion molecule)
- APMAP (adipocyte plasma membrane associated protein)
- ATRAID (all-trans retinoic acid induced differentiation factor)
- ATRN (attractin)
- AZGP1 (alpha-2-glycoprotein 1, zinc-binding)
- BCAM (basal cell adhesion molecule (Lutheran blood group))
- BSCL2 (BSCL2 lipid droplet biogenesis associated, seipin)
- C3 (complement C3)
- COL12A1 (collagen type XII alpha 1 chain)
- COL6A2 (collagen type VI alpha 2 chain)
- CRTAP (cartilage associated protein)
- CSN1S1 (casein alpha s1)
- CTSC (cathepsin C)
- DAG1 (dystroglycan 1)
- EMC1 (ER membrane protein complex subunit 1)
- EMC10 (ER membrane protein complex subunit 10)
- ENTPD2 (ectonucleoside triphosphate diphosphohydrolase 2)
- FBN1 (fibrillin 1)
- FKBP10 (FKBP prolyl isomerase 10)
- HSP90B1 (heat shock protein 90 beta family member 1)
- HSPA13 (heat shock protein family A (Hsp70) member 13)
- HYOU1 (hypoxia up-regulated 1)
- IFI30 (IFI30 lysosomal thiol reductase)
- IFNG (interferon gamma)
- IFNGR1 (interferon gamma receptor 1)
- IGF2R (insulin like growth factor 2 receptor)
- ITGB1 (integrin subunit beta 1)
- ITIH3 (inter-alpha-trypsin inhibitor heavy chain 3)
- ITIH4 (inter-alpha-trypsin inhibitor heavy chain 4)
- ITIH5 (inter-alpha-trypsin inhibitor heavy chain 5)
- KLK1 (kallikrein 1)
- L1CAM (L1 cell adhesion molecule)
- LAMA5 (laminin subunit alpha 5)
- LAMB1 (laminin subunit beta 1)
- LAMP1 (lysosome associated membrane protein 1)
- LAMP2 (lysosome associated membrane protein 2)
- LGALS3BP (galectin 3 binding protein)
- MFGE8 (milk fat globule EGF and factor V/VIII domain containing)
- MPZL1 (myelin protein zero like 1)
- MUC2 (mucin 2, oligomeric mucus/gel-forming)
- NAGLU (N-acetyl-alpha-glucosaminidase)
- NCAN (neurocan)
- NCSTN (nicastrin)
- NOMO1 (NODAL modulator 1)
- NOMO2 (NODAL modulator 2)
- NOMO3 (NODAL modulator 3)
- OLFML3 (olfactomedin like 3)
- PCYOX1 (prenylcysteine oxidase 1)
- PIGR (polymeric immunoglobulin receptor)
- PLAT (plasminogen activator, tissue type)
- PLBD1 (phospholipase B domain containing 1)
- PLD3 (phospholipase D family member 3)
- PLOD1 (procollagen-lysine,2-oxoglutarate 5-dioxygenase 1)
- PLOD3 (procollagen-lysine,2-oxoglutarate 5-dioxygenase 3)
- PON2 (paraoxonase 2)
- PSAP (prosaposin)
- PTDSS2 (phosphatidylserine synthase 2)
- PTGDS (prostaglandin D2 synthase)
- PTPRK (protein tyrosine phosphatase receptor type K)
- PXDN (peroxidasin)
- RCN1 (reticulocalbin 1)
- RCN3 (reticulocalbin 3)
- SCARB2 (scavenger receptor class B member 2)
- SCGB2A2 (secretoglobin family 2A member 2)
- SEL1L (SEL1L adaptor subunit of SYVN1 ubiquitin ligase)
- SLC44A2 (solute carrier family 44 member 2 (CTL2 blood group))
- SSR1 (signal sequence receptor subunit 1)
- SSR2 (signal sequence receptor subunit 2)
- STT3A (STT3 oligosaccharyltransferase complex catalytic subunit A)
- STT3B (STT3 oligosaccharyltransferase complex catalytic subunit B)
- TGFB1 (transforming growth factor beta 1)
- THBS1 (thrombospondin 1)
- TM2D3 (TM2 domain containing 3)
- TM9SF3 (transmembrane 9 superfamily member 3)
- TMEM87A (transmembrane protein 87A)
- TMEM9 (transmembrane protein 9)
- TOR1AIP2 (torsin 1A interacting protein 2)
- VTN (vitronectin)
- WFS1 (wolframin ER transmembrane glycoprotein)
